Organism: Homo sapiens
Source: Enrichr library ARCHS4 TFs Coexp
Set type: genes whose expression correlates most with the named gene across public RNA-seq samples
Resource: http://amp.pharm.mssm.edu/archs4

Genes (299):
ABI2, AC130709.1, ACSBG2, ADAM20P1, ADAM6, ADGRL2, ADGRL3, AFDN, AFF2, AGAP1, AGPAT4, AKAP9, ALMS1, ANK2, ANKRD13B, ANKRD53, APC, APC2, ARHGAP21, ARHGAP35, ARK2C, ASXL3, ATRX, AUTS2, B4GALNT4,
BAZ2B, BCL9, BOD1L2, BPIFA3, BPTF, BRSK2, C10orf62, C16orf82, C3orf22, CACHD1, CACNA1B, CACNA1H, CAMSAP1, CASK, CATSPERG, CCDC136, CCDC188, CCDC196, CCDC54, CCDC88A, CCNI, CDH2, CDH4, CDON, CECR2,
CELF3, CELF5, CELSR3, CEP170, CHD7, CHL1, CIMAP1D, CNTFR, CPAP, CRACD, CRISP2, CRMP1, CSRNP3, CTNNA2, CTNND2, CUX2, DACH1, DBN1, DCHS1, DCLK1, DCLK2, DEAF1, DHX57, DISP3, DNAAF9,
DNAJB8, DPYSL3, DPYSL4, DPYSL5, DRAXIN, DZIP1, EFNB2, EIF4G3, ELAVL3, ELAVL4, ESRRG, FAM171A2, FAM187B, FAM32A, FBN3, FEZ1, FLRT2, FNBP1L, FRMD4A, FSCB, FZD3, GABRB3, GAREM2, GARIN1B, GARIN2,
GARIN3, GARIN6, GDF11, GIGYF2, GOLGA6L2, GPC2, GREB1L, GRIA2, GRIK5, GSTA4, HECTD4, HIP1, HSD11B1L, HSDL1, HYDIN2, IGDCC3, IGFBPL1, IL17RD, ILDR2, INA, IRAK1BP1, ISLR2, ITSN1, JAKMIP2, KALRN,
KDM5B, KHDRBS3, KIAA1549, KIAA1958, KIDINS220, KIF1B, KIF2B, KIF5C, LHX2, LRCH3, LRRC37A3, LRRN1, MAGED4, MAGED4B, MAGEF1, MAGI1, MAP1B, MAP2, MAP4K4, MAP6, MARCKSL1, MATCAP1, MDK, MEX3A, MEX3B,
MPDZ, MS4A14, MSANTD3-TMEFF1, MTCL3, MUM1, MYH10, NACAD, NAV1, NBEA, NCAM1, NEO1, NES, NFASC, NINL, NLGN3, NPIPB4, NREP, NSG2, NSUN4, ODF1, PAK3, PBX1, PCBP4, PCDHB2, PCDHGB6,
PCLO, PCSK4, PEG10, PGK2, PHF21B, PIK3R3, PLXNA4, POU3F3, PPFIA2, PPP1R9A, PRM2, PROCA1, PRR30, PRR36, PRRC2B, PRRC2C, PTPN13, PTPN5, PTPRD, PTPRS, RBFOX2, RBM28, RCOR2, RERE, RFX3,
RGMA, RGPD1, RGS22, RND2, RNF133, ROBO1, RP11-249L12.1, RP11-24M17.5, RP11-402G3.5, RP11-403F21.4, RP11-486O13.5, RP3-403A15.5, RP5-860F19.8, RUFY3, SALL2, SAMD14, SBK1, SCRT2, SDK1, SDK2, SEMA6A, SEPTIN3, SETBP1, SETD5, SH3GL3,
SLFNL1, SMARCC1, SMCP, SMKR1, SOBP, SOX12, SPATA3, SPECC1L, SPEM1, SPEM2, SPPL2C, SPSB4, SPTBN2, SRGAP3, ST8SIA2, STMN2, STMN4, STOX2, SYNGAP1, SYT11, TAOK1, TBATA, TBC1D26, TBC1D28, TCAF1,
TCF4, TCP11, TENM3, TENM4, TET1, TEX44, TMEFF1, TMEM169, TMEM178B, TMEM191C, TNKS, TNP1, TPD52L3, TRIM2, TRIM24, TRIM36, TRIM46, TSPAN11, TSPAN18, TSSK1B, TSSK2, TSSK6, TTC3, TTLL6, TUB,
TUBA1A, TUBB2B, TUBB3, TUT4, TXNDC2, UBE2U, UBN2, UBQLN3, UBQLNL, UCHL1, VANGL2, VN1R32P, WNK2, WSB1, YLPM1, ZFHX2, ZFHX4, ZFTA, ZIC1, ZNF423, ZNF462, ZNF532, ZNF618, ZNF704

Gene list: ZNF608 human tf ARCHS4 coexpression
